# SIN3A_A549_hg19_1 (part 3 of 3)

Organism: Homo sapiens
Source: Harmonizome dataset ENCODE Transcription Factor Binding Site Profiles
Set type: transcription factor binding site profile
Association: gene-transcription factor binding site profile associations by binding of transcription factor near transcription start site of gene in cell line
Measurement: transcription factor DNA-binding by ChIP-seq

Genes, continued:
RBM10 RBM12 RBM12B RBM12B-AS1 RBM14 RBM14-RBM4 RBM15 RBM18 RBM19 RBM22 RBM25 RBM28 RBM3 RBM33 RBM34 RBM39 RBM4 RBM42 RBM45 RBM48 RBM4B RBM6 RBM7 RBM8A RBMS2
RBMS3 RBMX RBPJ RBPMS RBSN RBX1 RC3H2 RCAN1 RCBTB1 RCC1 RCC1L RCC2 RCCD1 RCE1 RCL1 RCN2 RCOR1 RCOR3 RDH10 RDH11 RDX RECQL RECQL4 RECQL5 REEP4
REEP5 REEP6 REL RELA RELB RELL2 RELT REPIN1 REPS1 RER1 RESF1 REST RETREG2 RETREG3 RETSAT REV1 REV3L REX1BD REXO1 REXO2 REXO4 RFC2 RFC3 RFC4 RFC5
RFESD RFFL RFK RFNG RFT1 RFWD3 RFX1 RFX3 RFX5 RFXANK RGL1 RGL2 RGP1 RGPD6 RGS2 RGS5 RGS9 RGS9BP RHBDD1 RHBDD2 RHBDD3 RHBDF1 RHBDF2 RHCG RHEB
RHEBL1 RHNO1 RHOA RHOB RHOBTB3 RHOD RHOF RHOG RHOQ RHOT1 RHOT2 RHOU RHPN1 RHPN1-AS1 RHPN2 RIBC1 RIBC2 RIC1 RIC8A RIC8B RICTOR RIF1 RILP RILPL1 RIMOC1
RIN1 RIN2 RINT1 RIOK1 RIOK2 RIOK3 RIOX1 RIOX2 RIPK2 RIT1 RITA1 RLF RLIG1 RMC1 RMDN1 RMDN3 RMI1 RMI2 RMND1 RMND5A RMND5B RMP64 RMRP RNASE4 RNASEH1
RNASEH2A RNASEH2C RNASEK RNASEK-C17orf49 RND1 RND2 RND3 RNF10 RNF103 RNF103-CHMP3 RNF11 RNF111 RNF113A RNF114 RNF115 RNF121 RNF122 RNF123 RNF13 RNF130 RNF135 RNF138P1 RNF139 RNF141 RNF145
RNF149 RNF151 RNF166 RNF167 RNF168 RNF170 RNF181 RNF185 RNF187 RNF19A RNF19B RNF207 RNF213 RNF214 RNF216 RNF216P1 RNF25 RNF31 RNF32 RNF32-DT RNF34 RNF38 RNF40 RNF41 RNF44
RNF7 RNFT1 RNFT2 RNH1 RNMT RNPC3 RNPEP RNPEPL1 RNPS1 RNU11 RNU12 RNU4ATAC RNU6ATAC RO60 ROCK2 ROM1 ROMO1 ROPN1L RP2 RP9P RPA1 RPA2 RPAIN RPAP2 RPAP3
RPF2 RPGR RPGRIP1L RPH3AL RPIA RPL10 RPL10A RPL12 RPL13 RPL13A RPL13AP5 RPL14 RPL15 RPL17 RPL17-C18orf32 RPL18 RPL19 RPL21 RPL21P28 RPL22 RPL22L1 RPL23 RPL23A RPL23AP53 RPL23AP7
RPL24 RPL26 RPL26L1 RPL27 RPL27A RPL28 RPL29 RPL3 RPL30 RPL31 RPL32 RPL32P3 RPL34 RPL35 RPL35A RPL36 RPL36A RPL36A-HNRNPH2 RPL36AL RPL37 RPL37A RPL38 RPL39 RPL4 RPL41
RPL5 RPL6 RPL7 RPL7A RPL7L1 RPL8 RPLP0 RPLP1 RPLP2 RPN2 RPP25 RPP25L RPP38 RPP38-DT RPP40 RPPH1 RPRD1B RPRD2 RPS10 RPS10-NUDT3 RPS11 RPS12 RPS13 RPS14 RPS15
RPS15A RPS16 RPS17 RPS19 RPS2 RPS20 RPS21 RPS23 RPS24 RPS25 RPS26 RPS27 RPS27A RPS27L RPS28 RPS29 RPS3 RPS3A RPS4X RPS5 RPS6 RPS6KA3 RPS6KA5 RPS6KB1 RPS6KB2
RPS6KC1 RPS7 RPS8 RPS9 RPSA RPTOR RPUSD1 RPUSD2 RPUSD3 RPUSD4 RRAGA RRAGC RRAS RRBP1 RRM1 RRM2 RRM2B RRN3 RRN3P1 RRN3P3 RRP1 RRP12 RRP15 RRP1B RRP36
RRP7A RRP7BP RRP8 RRP9 RRS1 RSAD1 RSBN1L RSF1 RSL1D1 RSL24D1 RSPH1 RSPH3 RSPH4A RSPO3 RSPRY1 RSRC1 RSRC2 RSRP1 RSU1 RTEL1 RTEL1-TNFRSF6B RTF1 RTF2 RTL8C RTN2
RTN3 RTN4 RTN4RL2 RTRAF RTTN RUFY1 RUFY2 RUMY1 RUMY2 RUMY4 RUNDC1 RUNDC3A RUNDC3B RUSC1-AS1 RUSC2 RUSF1 RUVBL1 RUVBL2 RWDD1 RWDD4 RXRA RXYLT1 S100A1 S100A10 S100A11
S100A13 S100A16 S100A2 S100A4 S100A6 S100PBP SAAL1 SAC3D1 SACK1D SACK1E SACK1G SACK1H SACM1L SAE1 SAFB SAFB2 SAMD10 SAMD15 SAMD4B SAMD8 SAMTOR SANBR SAP130 SAP18 SAP30
SAP30BP SAR1A SAR1B SARAF SARNP SARS2 SART1 SART3 SASS6 SAT1 SAV1 SAXO2 SAXO6 SBDS SBDSP1 SBF2 SCAF1 SCAF11 SCAMP1 SCAMP2 SCAMP3 SCAMP4 SCAMP5 SCAND1 SCAND2P
SCAND3 SCARB1 SCARNA13 SCARNA16 SCARNA2 SCCPDH SCD SCFD1 SCFD2 SCGB1C1 SCLY SCMH1 SCML1 SCN1B SCN3B SCN9A SCNM1 SCO1 SCO2 SCPEP1 SCRIB SCRN2 SCRN3 SCRT1 SCYL2
SCYL3 SDAD1 SDC1 SDC4 SDCBP SDCCAG8 SDE2 SDF2 SDHAF1 SDHAF2 SDHAF3 SDHAP1 SDHAP2 SDHC SDHD SDR39U1 SDSL SEC11A SEC13 SEC14L1 SEC16A SEC22C SEC23A SEC23B SEC23IP
SEC24A SEC24C SEC24D SEC31A SEC61A1 SEC61B SEC61G SEC62 SEC63 SECISBP2 SECISBP2L SECTM1 SEL1L SELENOF SELENOH SELENOI SELENOK SELENOS SELENOT SELENOW SEMA3A SEMA3C SEMA4B SEMA4C SENP1
SENP2 SENP3 SENP3-EIF4A1 SENP5 SENP7 SEPHS2 SEPSECS SEPTIN10 SEPTIN2 SEPTIN7 SEPTIN7P2 SEPTIN9 SERBP1 SERINC1 SERINC3 SERINC4 SERINC5 SERP1 SERPINE1 SERPINH1 SERPINI1 SERTAD1 SERTAD2 SERTAD3 SESN1
SESN2 SESTD1 SET SETD1A SETD1B SETD2 SETD3 SETD4 SETD5 SETD6 SETD7 SETD9 SETDB1 SETMAR SEZ6 SEZ6L2 SF1 SF3A1 SF3A2 SF3A3 SF3B1 SF3B2 SF3B3 SF3B4 SF3B5
SF3B6 SFN SFPQ SFR1 SFSWAP SFT2D2 SFT2D3 SFXN2 SFXN3 SFXN5 SGCE SGF29 SGMS1 SGO1 SGO2 SGPP1 SGSM2 SGTA SGTB SH2B1 SH2D4A SH2D5 SH3BGRL3 SH3BP5L SH3GL1
SH3KBP1 SH3RF2 SH3TC1 SH3YL1 SHARPIN SHB SHC1 SHCBP1 SHF SHKBP1 SHLD1 SHLD2 SHMT1 SHMT2 SHOC2 SHPK SHQ1 SHROOM1 SHTN1 SIAH1 SIAH2 SIK1 SIK2 SIN3A SINHCAF
SIPA1 SIPA1L3 SIRAL1 SIRAL2 SIRT1 SIRT2 SIRT3 SIRT4 SIRT5 SIRT6 SIRT7 SIVA1 SIX4 SIX5 SKA1 SKA2 SKA3 SKAP2 SKIC3 SKIC8 SKIDA1 SKIL SKP1 SKP2 SLBP
SLC11A2 SLC12A2 SLC12A6 SLC12A9 SLC15A4 SLC16A1 SLC16A13 SLC16A5 SLC17A5 SLC19A2 SLC1A5 SLC20A1 SLC22A3 SLC22A4 SLC25A11 SLC25A13 SLC25A15 SLC25A16 SLC25A19 SLC25A20 SLC25A21 SLC25A22 SLC25A25 SLC25A28 SLC25A3
SLC25A32 SLC25A33 SLC25A35 SLC25A37 SLC25A38 SLC25A39 SLC25A40 SLC25A44 SLC25A45 SLC25A46 SLC25A5 SLC25A5-AS1 SLC25A51 SLC25A53 SLC25A6 SLC26A6 SLC27A4 SLC29A2 SLC29A3 SLC2A1 SLC2A11 SLC2A4 SLC30A1 SLC30A5 SLC30A6
SLC30A7 SLC31A1 SLC33A1 SLC33A2 SLC35A2 SLC35A3 SLC35A4 SLC35A5 SLC35B1 SLC35B2 SLC35B3 SLC35B4 SLC35C1 SLC35E1 SLC35E2A SLC35E2B SLC35E3 SLC35E4 SLC35F5 SLC35F6 SLC35G1 SLC35G6 SLC35H1 SLC36A1 SLC38A1
SLC38A10 SLC38A12 SLC38A2 SLC38A6 SLC38A7 SLC38A9 SLC39A1 SLC39A10 SLC39A11 SLC39A13 SLC39A14 SLC39A3 SLC39A6 SLC39A8 SLC39A9 SLC3A2 SLC43A2 SLC44A1 SLC45A4 SLC49A4 SLC4A1AP SLC4A2 SLC50A1 SLC52A2 SLC5A6
SLC60A2 SLC61A1 SLC66A3 SLC67A1-AS SLC6A6 SLC6A9 SLC71A1 SLC71A2 SLC71A3P SLC7A11 SLC7A5 SLC7A5P1 SLC7A5P2 SLC7A6 SLC7A6OS SLC8A2 SLC9A1 SLC9A8 SLEAR SLF1 SLF2 SLFN5 SLIRP SLIRP-OT1 SLK
SLMAP SLTM SLU7 SLX1A SLX1A-SULT1A3 SLX1B SLX1B-SULT1A4 SLX4 SLX4IP SLX9 SMAD3 SMAD6 SMAD7 SMAGP SMARCA2 SMARCA5 SMARCAD1 SMARCAL1 SMARCC1 SMARCC2 SMARCD1 SMARCD2 SMARCE1 SMC1A SMC1B
SMC2 SMC3 SMC4 SMC5 SMC6 SMCR8 SMG1 SMG5 SMG6 SMG7 SMG7-AS1 SMG8 SMG9 SMIM12 SMIM14 SMIM15 SMIM26 SMIM29 SMIM5 SMN1 SMN2 SMNDC1 SMOX SMPD1 SMPD2
SMPD4 SMU1 SMURF2 SMYD2 SMYD3 SMYD4 SMYD5 SNAI1 SNAP23 SNAP25 SNAP29 SNAP47 SNAPC1 SNAPC2 SNAPC3 SNAPC4 SNAPC5 SNAR-A1 SNAR-A10 SNAR-A11 SNAR-A12 SNAR-A13 SNAR-A14 SNAR-A2 SNAR-A3
SNAR-A4 SNAR-A5 SNAR-A6 SNAR-A7 SNAR-A8 SNAR-A9 SNAR-B1 SNAR-B2 SNAR-C1 SNAR-C2 SNAR-C4 SNAR-C5 SNAR-D SNAR-E SND1 SNF8 SNHG1 SNHG10 SNHG11 SNHG12 SNHG15 SNHG20 SNHG29 SNHG3 SNHG32
SNHG4 SNHG5 SNHG6 SNHG7 SNHG8 SNHG9 SNIP1 SNORA10 SNORA13 SNORA14B SNORA16A SNORA17A SNORA17B SNORA21 SNORA24 SNORA25 SNORA32 SNORA3A SNORA44 SNORA48 SNORA50C SNORA52 SNORA57 SNORA6 SNORA61
SNORA64 SNORA65 SNORA67 SNORA70 SNORA71D SNORA71E SNORA78 SNORA7A SNORA84 SNORA9 SNORD10 SNORD101 SNORD104 SNORD110 SNORD12 SNORD12B SNORD12C SNORD139 SNORD15A SNORD16 SNORD18A SNORD1C SNORD2 SNORD22 SNORD24
SNORD25 SNORD26 SNORD27 SNORD28 SNORD29 SNORD30 SNORD31 SNORD32A SNORD33 SNORD34 SNORD35A SNORD35B SNORD36A SNORD36B SNORD36C SNORD37 SNORD38A SNORD42A SNORD42B SNORD43 SNORD45A SNORD45C SNORD46 SNORD47 SNORD48
SNORD49A SNORD49B SNORD4A SNORD4B SNORD50A SNORD50B SNORD52 SNORD54 SNORD55 SNORD57 SNORD58A SNORD58B SNORD58C SNORD59A SNORD60 SNORD61 SNORD65 SNORD68 SNORD74 SNORD75 SNORD76 SNORD77 SNORD81 SNORD83A SNORD87
SNORD88C SNORD95 SNORD96A SNORD99 SNRNP200 SNRNP25 SNRNP27 SNRNP35 SNRNP40 SNRNP70 SNRPA SNRPA1 SNRPB SNRPB2 SNRPC SNRPD1 SNRPD2 SNRPD3 SNRPE SNRPF SNRPG SNU13 SNUPN SNW1 SNX1
SNX11 SNX14 SNX15 SNX16 SNX17 SNX2 SNX29 SNX3 SNX30 SNX33 SNX5 SNX8 SOAT1 SOCS1 SOCS2 SOCS3 SOCS4 SOCS5 SOCS6 SOCS7 SON SOS1 SOST SOWAHC SOX12
SOX13 SOX15 SOX4 SOX9 SP1 SP100 SP2 SP3 SP4 SP9 SPACA9 SPAG1 SPAG16 SPAG5 SPAG5-AS1 SPAG7 SPAG8 SPAG9 SPAST SPATA17 SPATA2 SPATA20 SPATA24 SPATA2L SPATA32
SPATA33 SPATA4 SPATS2 SPATS2L SPC24 SPC25 SPCS1 SPCS2 SPDL1 SPDYA SPECC1 SPEF1 SPEF2 SPEN SPEN-AS1 SPG11 SPG21 SPG7 SPHK1 SPHK2 SPICE1 SPINT2 SPIRE2 SPNS1 SPOP
SPOPL SPOUT1 SPPL2A SPPL2B SPPL3 SPR SPRED1 SPRED2 SPRED3 SPRING1 SPRTN SPRY4 SPRYD3 SPRYD4 SPRYD7 SPSB1 SPSB2 SPSB3 SPTAN1 SPTBN1 SPTBN4 SPTLC1 SPTSSA SPTY2D1 SQLE
SRA1 SRBD1 SRC SRCAP SRCIN1 SRD5A1 SREBF1 SREK1 SREK1IP1 SRFBP1 SRGAP1 SRGAP2B SRM SRP19 SRP54 SRP68 SRP9 SRPK2 SRPRA SRR SRRM1 SRRM2 SRRM3 SRRT SRSF1
SRSF10 SRSF11 SRSF2 SRSF3 SRSF4 SRSF5 SRSF6 SRSF7 SRSF8 SRSF9 SRXN1 SS18L1 SSB SSBP1 SSBP2 SSH1 SSH2 SSNA1 SSR1 SSR3 SSRP1 SSU72 ST20 ST20-AS1 ST20-MTHFS
ST3GAL1 ST3GAL2 ST3GAL5 ST6GAL2 ST6GALNAC6 ST7L STAG2 STAG3L1 STAG3L2 STAG3L3 STAG3L4 STAM STAM2 STAMBP STAMBPL1 STARD10 STARD3 STARD7 STAT1 STAT2 STAT3 STAT5B STAT6 STAU2 STEAP2
STEEP1 STIL STIM1 STIP1 STK10 STK11IP STK16 STK17A STK17B STK25 STK3 STK35 STK36 STK38 STK4 STK40 STMN3 STMP1 STN1 STOM STOML1 STOML2 STPG1 STRA13 STRADA
STRADB STRAP STRIP1 STRN STRN3 STT3A STT3B STUB1 STX10 STX16 STX16-NPEPL1 STX18 STX1A STX2 STX4 STX5 STX6 STX7 STX8 STXBP4 STYX STYXL1 SUCLA2 SUCLG1 SUCO
SUDS3 SUFU SUGCT SUGP1 SUGP2 SUGT1 SUGT1P1 SULT2B1 SUMF1 SUMF2 SUMO1 SUMO2 SUOX SUPT16H SUPT3H SUPT4H1 SUPT5H SUPT6H SUPT7L SUPV3L1 SURF1 SURF2 SURF6 SUV39H1 SUV39H2
SUZ12P1 SVIL SVOP SWAP70 SWI5 SWT1 SYAP1 SYCE2 SYCP2L SYF2 SYMPK SYNC SYNCRIP SYNGR4 SYNJ1 SYNJ2BP SYNJ2BP-COX16 SYNM SYNRG SYP SYPL1 SYS1 SYS1-DBNDD2 SYT1 SYT5
SYT7 SYVN1 SZT2 TAB1 TACC3 TACO1 TACR1 TADA2A TADA2B TADA3 TAF1 TAF10 TAF11 TAF12 TAF13 TAF15 TAF1A TAF1B TAF1C TAF1D TAF2 TAF3 TAF4B TAF5 TAF5L
TAF6 TAF6L TAF8 TAF9 TAGLN2 TALDO1 TAMM41 TANC1 TANGO6 TAOK1 TAOK3 TARBP2 TARDBP TARS1 TARS2 TARS3 TAS1R1 TASOR TASOR2 TATDN1 TATDN2 TATDN3 TAX1BP1 TAX1BP3 TBC1D10B
TBC1D12 TBC1D13 TBC1D15 TBC1D16 TBC1D17 TBC1D19 TBC1D2 TBC1D20 TBC1D22A TBC1D23 TBC1D24 TBC1D31 TBC1D4 TBC1D7 TBC1D8 TBCA TBCB TBCC TBCD TBCE TBK1 TBL1X TBL2 TBL3 TBP
TBPL1 TBX18 TBX2 TBX3 TBX6 TBXAS1 TCAF2 TCAIM TCEA1 TCEAL1 TCEANC2 TCF12 TCF25 TCF3 TCF7L1 TCF7L2 TCHP TCIM TCIRG1 TCN2 TCOF1 TCP1 TCP11L1 TCP11L2 TCTA
TCTN1 TCTN2 TCTN3 TDG TDP1 TDP2 TDRD7 TDRKH TEAD1 TEAD2 TEAD4 TECPR1 TECPR2 TECR TEDC1 TEFM TEKT3 TELO2 TEN1 TEN1-CDK3 TENT2 TENT5B TEP1 TEPSIN TERC
TERF2 TERF2IP TES TEX10 TEX14 TEX2 TEX261 TEX9 TFAM TFAP2C TFAP4 TFB1M TFB2M TFCP2 TFEB TFIP11 TFPI2 TFPT TFRC TGDS TGFB1 TGFB2 TGFBI TGFBR2 TGOLN2
TGS1 THADA THAP1 THAP10 THAP11 THAP12 THAP2 THAP4 THAP5 THAP8 THAP9 THBD THBS1 THBS3 THEM4 THEM6 THG1L THNSL1 THOC1 THOC3 THOC5 THOC6 THOP1 THRAP3 THSD1P1
THUMPD1 THUMPD2 THUMPD3 TIA1 TIAL1 TICRR TIGAR TIGD1 TIGD2 TIGD3 TIGD5 TIGD6 TIGD7 TIMCC TIMELESS TIMM10 TIMM10B TIMM13 TIMM17A TIMM17B TIMM22 TIMM23 TIMM29 TIMM44 TIMM50
TIMM8A TIMM8B TIMM9 TIMMDC1 TINF2 TIPARP TIPARP-AS1 TIPE2 TIPIN TIPRL TJP1 TK1 TKFC TKT TLCD1 TLCD2 TLE1 TLE3 TLE4 TLN1 TLNRD1 TM2D1 TM2D2 TM2D3 TM4SF1
TM4SF4 TM7SF2 TM9SF1 TM9SF2 TM9SF4 TMA16 TMA7 TMBIM4 TMBIM6 TMC8 TMCO1 TMCO6 TMED10 TMED2 TMED3 TMED4 TMED5 TMED7 TMED7-TICAM2 TMED8 TMED9 TMEM101 TMEM102 TMEM105 TMEM106B
TMEM107 TMEM11 TMEM116 TMEM120B TMEM126B TMEM127 TMEM129 TMEM131 TMEM134 TMEM135 TMEM138 TMEM143 TMEM145 TMEM147 TMEM150A TMEM160 TMEM167A TMEM167B TMEM168 TMEM169 TMEM17 TMEM170A TMEM175 TMEM177 TMEM179B
TMEM18 TMEM181 TMEM183A TMEM183BP TMEM184A TMEM184C TMEM185B TMEM186 TMEM187 TMEM198 TMEM198B TMEM203 TMEM208 TMEM209 TMEM214 TMEM216 TMEM219 TMEM222 TMEM223 TMEM230 TMEM231 TMEM237 TMEM238 TMEM242 TMEM245
TMEM248 TMEM250 TMEM256 TMEM256-PLSCR3 TMEM258 TMEM259 TMEM260 TMEM263 TMEM267 TMEM39A TMEM39B TMEM41A TMEM41B TMEM43 TMEM50A TMEM59 TMEM60 TMEM63A TMEM64 TMEM67 TMEM68 TMEM69 TMEM72-AS1 TMEM79 TMEM80
TMEM87A TMEM87B TMEM91 TMEM94 TMEM95 TMEM97 TMEM9B TMF1 TMOD3 TMPO TMPPE TMSB10 TMSB4X TMT1B TMTC2 TMTC3 TMUB1 TMUB2 TMX1 TMX2 TMX2-CTNND1 TNFAIP1 TNFAIP8 TNFAIP8L2-SCNM1 TNFRSF10A
TNFRSF10A-DT TNFRSF10B TNFRSF10D TNFRSF12A TNFRSF1A TNNI3 TNPO1 TNPO2 TNPO3 TNRC18 TNRC6A TNS2 TNS3 TNS4 TOB1 TOB2 TOE1 TOGARAM1 TOLLIP TOM1 TOM1L2 TOMM20 TOMM22 TOMM34 TOMM40
TOMM5 TOMM6 TOMM70 TONSL TOP1 TOP1MT TOP2A TOP3A TOP3B TOPBP1 TOPORS TOR1A TOR1AIP1 TOR1B TOR2A TOR3A TOR4A TOX4 TP53 TP53BP2 TP53I13 TP53I3 TP53INP1 TP53RK TPCN1
TPD52L2 TPH2 TPI1 TPI1P2 TPM1 TPM2 TPP1 TPR TPRA1 TPRKB TPT1 TPX2 TRA2A TRA2B TRABD2A TRADD TRAF2 TRAF3IP2-AS1 TRAF4 TRAF5 TRAF6 TRAF7 TRAFD1 TRAIP TRAK2
TRAM1 TRAP1 TRAPPC1 TRAPPC11 TRAPPC12 TRAPPC13 TRAPPC14 TRAPPC2 TRAPPC2L TRAPPC3 TRAPPC4 TRAPPC6A TRAPPC6B TRAPPC8 TRAPPC9 TRDMT1 TREX1 TRIAP1 TRIB1 TRIB3 TRIM11 TRIM16L TRIM23 TRIM24 TRIM25
TRIM28 TRIM32 TRIM34 TRIM35 TRIM37 TRIM4 TRIM41 TRIM46 TRIM47 TRIM52 TRIM56 TRIM59 TRIM6 TRIM6-TRIM34 TRIM65 TRIM67 TRIM68 TRIM7 TRIM8 TRIM9 TRIP11 TRIP12 TRIP13 TRIP4 TRIR
TRMO TRMT1 TRMT10A TRMT10C TRMT11 TRMT112 TRMT13 TRMT1L TRMT2A TRMT2B TRMT44 TRMT5 TRMT6 TRMT61A TRMT61B TRNP1 TRNT1 TROAP TRPC1 TRPC4AP TRPM4 TRPM7 TRUB1 TRUB2 TSACC
TSC1 TSC2 TSC22D2 TSC22D4 TSEN15 TSEN2 TSEN34 TSEN54 TSFM TSG101 TSGA10 TSKU TSLIG1 TSLIG2 TSLIG3A TSLIG3B TSLIG3C TSN TSNAX TSNAX-DISC1 TSNAXIP1 TSPAN15 TSPAN17 TSPAN31 TSPAN4
TSPAN9 TSPYL2 TSR1 TSR3 TSSC4 TSTD2 TTC1 TTC13 TTC14 TTC16 TTC17 TTC19 TTC21A TTC21B TTC23 TTC23L TTC27 TTC28-AS1 TTC31 TTC32 TTC33 TTC4 TTC41P TTC5 TTC7A
TTC8 TTC9B TTC9C TTF1 TTI1 TTI2 TTK TTLL1 TTLL11 TTLL12 TTLL13 TTLL4 TTLL5 TTPAL TTYH3 TUBA1A TUBA1B TUBA1C TUBA4A TUBA4B TUBB3 TUBB4B TUBB6 TUBD1 TUBG1
TUBG2 TUBGCP2 TUBGCP3 TUBGCP5 TUBGCP6 TUFM TUFT1 TULP2 TULP3 TUT1 TUT7 TVP23B TVP23C TVP23C-CDRT4 TWF1 TWF2 TWIST2 TWNK TXLNG TXN TXN2 TXNDC11 TXNDC15 TXNDC16 TXNDC17
TXNDC9 TXNL4B TXNRD1 TYMP TYMS TYMSOS TYSND1 TYW1 TYW1B TYW2 TYW3 TYW5 U2AF1L4 U2AF2 U2SURP UACA UBA2 UBA52 UBA6 UBAC2 UBAC2-AS1 UBALD1 UBALD2 UBAP1 UBAP2
UBAP2L UBB UBC UBE2A UBE2B UBE2C UBE2D1 UBE2D2 UBE2D3 UBE2D4 UBE2E1 UBE2F UBE2F-SCLY UBE2G1 UBE2G2 UBE2L6 UBE2M UBE2N UBE2Q1 UBE2Q2 UBE2Q2P1 UBE2R2 UBE2S UBE2T UBE2V2
UBE2W UBE2Z UBE3B UBE3C UBE3D UBFD1 UBIAD1 UBL5 UBL7 UBLCP1 UBN1 UBN2 UBOX5 UBP1 UBQLN1 UBQLN4 UBR2 UBR3 UBR4 UBR5 UBR7 UBTD1 UBTD2 UBTF UBXN1
UBXN4 UBXN6 UBXN8 UCHL1 UCHL3 UCHL5 UCK2 UCKL1 UCP2 UEVLD UFC1 UFD1 UFSP1 UFSP2 UGCG UGDH UGGT1 UGP2 UHRF1 UHRF2 UIMC1 ULBP1 ULK1 ULK2 ULK3
ULK4 ULK4P1 ULK4P2 ULK4P3 UMPS UNC119B UNC13B UNC13D UNC45A UNC50 UNC79 UNC93B1 UNG UNK UPF2 UPK3B UPP1 UQCC1 UQCC3 UQCC5 UQCC6 UQCR10 UQCR11 UQCRB UQCRC2
UQCRFS1 UQCRH UQCRQ URB1 URB1-DT URB2 URGCP URM1 UROD UROS USB1 USE1 USF1 USF2 USF3 USO1 USP1 USP15 USP19 USP2 USP20 USP21 USP22 USP28 USP3
USP30 USP31 USP32 USP34 USP35 USP36 USP37 USP39 USP42 USP43 USP45 USP47 USP48 USP5 USP53 USP8 USP9X USPL1 UTP14A UTP15 UTP18 UTP20 UTP23 UTP25 UTP3
UTP4 UTP6 UVRAG UXT VAC14 VAMP1 VAMP2 VAMP4 VAPA VASN VASP VAT1 VAV2 VAX2 VCF1 VCL VCP VCPIP1 VCPKMT VDAC1 VDAC2 VDAC3 VEGFB VEZF1 VEZT
VGF VGLL4 VHL VIM VIPAS39 VIRMA VKORC1 VMA12 VMA22 VMAC VMP1 VPS11 VPS13A VPS13B VPS13C VPS16 VPS18 VPS25 VPS26A VPS26B VPS26C VPS28 VPS29 VPS33A VPS33B
VPS35 VPS35L VPS36 VPS37A VPS37B VPS37D VPS41 VPS45 VPS4A VPS4B VPS50 VPS53 VPS72 VPS9D1 VRK1 VRK2 VRK3 VSIG10 VSIR VSTM2L VTA1 VTI1A VTI1B VTRNA1-1 VTRNA1-2
VTRNA1-3 WARS1 WASF2 WASH2P WASH3P WASH5P WASH7P WASHC2A WASHC2C WASHC4 WASHC5 WASL WBP1 WBP11 WBP1L WBP2 WBP4 WDCP WDFY1 WDFY3 WDFY3-AS2 WDHD1 WDPCP WDR11 WDR12
WDR13 WDR19 WDR20 WDR24 WDR25 WDR26 WDR27 WDR3 WDR31 WDR33 WDR35 WDR36 WDR37 WDR38 WDR4 WDR43 WDR44 WDR45B WDR47 WDR48 WDR5 WDR53 WDR54 WDR55 WDR59
WDR5B WDR6 WDR62 WDR70 WDR73 WDR74 WDR75 WDR76 WDR77 WDR81 WDR82 WDR83OS WDR87 WDR89 WDR90 WDR91 WDR93 WEE1 WFDC3 WHAMM WHAMMP3 WIPF2 WIPI1 WNK1 WRAP53
WRN WRNIP1 WSB1 WTAP WTIP WWOX WWP2 WWTR1-AS1 XAB2 XBP1 XIAP XKR7 XKR9 XPC XPNPEP1 XPO1 XPO5 XPO6 XPOT XPR1 XRCC1 XRCC2 XRCC4 XRCC5 XRCC6
XRN1 XRN2 XRRA1 XTBD1 XYLB XYLT2 YAE1 YAF2 YAP1 YARS1 YARS2 YBEY YBX1 YBX3 YDJC YEATS4 YIF1A YIF1B YIPF2 YIPF3 YIPF4 YIPF6 YJU2 YKT6 YLPM1
YME1L1 YOD1 YPEL3 YPEL5 YTHDC1 YTHDC2 YTHDF1 YTHDF2 YTHDF3 YWHAE YWHAG YWHAQ YWHAZ YY1 YY1AP1 ZBED11 ZBED3 ZBED5 ZBED6 ZBED8 ZBED8L ZBTB1 ZBTB10 ZBTB11 ZBTB20
ZBTB25 ZBTB26 ZBTB3 ZBTB35 ZBTB37 ZBTB4 ZBTB40 ZBTB43 ZBTB45 ZBTB49 ZBTB5 ZBTB6 ZBTB7B ZC2HC1C ZC3H10 ZC3H11A ZC3H14 ZC3H15 ZC3H18 ZC3H3 ZC3H4 ZC3H6 ZC3H7A ZC3HAV1 ZC3HAV1L
ZC3HC1 ZCCHC10 ZCCHC14 ZCCHC17 ZCCHC3 ZCCHC4 ZCCHC7 ZCCHC8 ZCCHC9 ZCRB1 ZCWPW1 ZDHHC1 ZDHHC12 ZDHHC16 ZDHHC17 ZDHHC24 ZDHHC3 ZDHHC5 ZDHHC6 ZDHHC7 ZER1 ZFAND1 ZFAND2A ZFAND2B ZFAND3
ZFAND5 ZFAND6 ZFAS1 ZFAT ZFC3H1 ZFHX3 ZFP1 ZFP14 ZFP30 ZFP36 ZFP36L1 ZFP36L2 ZFP37 ZFP62 ZFP64 ZFP91 ZFP91-CNTF ZFPL1 ZFTA ZFTRAF1 ZFX ZFYVE1 ZFYVE26 ZFYVE27 ZFYVE28
ZGRF1 ZHX1 ZHX1-C8orf76 ZIC5 ZKSCAN1 ZKSCAN2 ZKSCAN4 ZKSCAN5 ZKSCAN8 ZMAT2 ZMAT3 ZMAT5 ZMIZ1 ZMPSTE24 ZMYM3 ZMYM6 ZMYND10 ZMYND12 ZMYND15 ZMYND19 ZMYND8 ZNF112 ZNF114 ZNF133 ZNF140
ZNF142 ZNF143 ZNF146 ZNF16 ZNF165 ZNF169 ZNF174 ZNF18 ZNF180 ZNF181 ZNF195 ZNF2 ZNF200 ZNF202 ZNF205 ZNF207 ZNF211 ZNF213 ZNF221 ZNF223 ZNF224 ZNF225 ZNF226 ZNF229 ZNF23
ZNF230 ZNF235 ZNF248 ZNF250 ZNF251 ZNF252P ZNF252P-AS1 ZNF26 ZNF260 ZNF263 ZNF268 ZNF271P ZNF274 ZNF276 ZNF277 ZNF280C ZNF280D ZNF281 ZNF282 ZNF286A ZNF286B ZNF292 ZNF296 ZNF3 ZNF30
ZNF302 ZNF319 ZNF324 ZNF324B ZNF326 ZNF331 ZNF335 ZNF337 ZNF33B ZNF34 ZNF341 ZNF343 ZNF346 ZNF350 ZNF367 ZNF384 ZNF391 ZNF394 ZNF398 ZNF408 ZNF410 ZNF414 ZNF416 ZNF417 ZNF425
ZNF428 ZNF436 ZNF436-AS1 ZNF438 ZNF444 ZNF446 ZNF45 ZNF451 ZNF460 ZNF461 ZNF473 ZNF48 ZNF480 ZNF487 ZNF488 ZNF490 ZNF497 ZNF503 ZNF503-AS1 ZNF503-AS2 ZNF507 ZNF510 ZNF511 ZNF512 ZNF513
ZNF517 ZNF518A ZNF524 ZNF526 ZNF527 ZNF546 ZNF562 ZNF565 ZNF566 ZNF567 ZNF569 ZNF570 ZNF573 ZNF574 ZNF575 ZNF576 ZNF579 ZNF580 ZNF581 ZNF584 ZNF586 ZNF587 ZNF592 ZNF593 ZNF594
ZNF596 ZNF598 ZNF615 ZNF622 ZNF623 ZNF628 ZNF629 ZNF638 ZNF639 ZNF641 ZNF646 ZNF655 ZNF668 ZNF669 ZNF672 ZNF674 ZNF684 ZNF687 ZNF688 ZNF689 ZNF692 ZNF696 ZNF7 ZNF706 ZNF707
ZNF721 ZNF740 ZNF747 ZNF749 ZNF75A ZNF76 ZNF761 ZNF764 ZNF765 ZNF766 ZNF767P ZNF768 ZNF770 ZNF771 ZNF775 ZNF778 ZNF780A ZNF783 ZNF784 ZNF786 ZNF787 ZNF789 ZNF79 ZNF791 ZNF792
ZNF8 ZNF800 ZNF805 ZNF815P ZNF827 ZNF830 ZNF837 ZNF839 ZNF860 ZNF862 ZNF92 ZNFX1 ZNG1A ZNG1B ZNG1C ZNG1E ZNG1F ZNHIT1 ZNHIT2 ZNHIT3 ZNHIT6 ZNRD2 ZNRF1 ZNRF2 ZNRF2P1
ZNRF2P2 ZP3 ZPR1 ZRANB3 ZRSR2 ZSCAN2 ZSCAN21 ZSCAN22 ZSCAN25 ZSCAN30 ZSCAN32 ZSCAN9 ZSWIM1 ZSWIM3 ZSWIM4 ZSWIM6 ZSWIM7 ZSWIM8 ZWILCH ZWINT ZZEF1 ZZZ3
